ketone biosynthetic process
Homo sapiens, Gene Ontology annotations

The chemical reactions and pathways resulting in the formation of ketones, a class of organic compounds that contain the carbonyl group, CO, and in which the carbonyl group is bonded only to carbon atoms. The general formula for a ketone is RCOR, where R and R are alkyl or aryl groups.

Identifier: GO:0042181
Synonyms: ketone anabolism; ketone biosynthesis; ketone formation; ketone synthesis
Parent terms: is a ketone metabolic process; is a small molecule biosynthetic process
Child terms with annotated genes: progesterone biosynthetic process (4); menaquinone biosynthetic process (1); methylglyoxal biosynthetic process (1); aldosterone biosynthetic process (3); cortisol biosynthetic process (5); vitamin K biosynthetic process (1); testosterone biosynthetic process (4); quinone biosynthetic process (17)
Aspect: biological process
Evidence codes: IEA electronic annotation; ISS sequence or structural similarity

Genes annotated directly (2):
- BDH1 (3-hydroxybutyrate dehydrogenase 1): involved in, IEA
- SIRT6 (sirtuin 6): involved in, ISS; IEA

Further genes annotated to more specific terms (31):
AKR1C3, CACNA1H, COQ2, COQ3, COQ4, COQ5, COQ6, COQ7, COQ8A, COQ8B, COQ9, CYP11B1, CYP11B2, CYP17A1, CYP21A2, FDX2, FDXR, FSHB, HSD17B1, HSD17B3, HSD3B1, LHB, NDUFA9, PDSS1, PDSS2,
RTN4IP1, SCP2, SRD5A2, STARD7, TPI1, UBIAD1
